# Senior-Loken syndrome 1

Organism: Mus musculus
Source: Alliance of Genome Resources disease annotations
Evidence codes: IEA electronic annotation

A Senior-Loken syndrome that has material basis in homozygous mutation in the NPHP1 gene on chromosome 2q13.

Associated genes (1):
- Nphp1 (nephronophthisis 1 (juvenile) homolog (human)): implicated via orthology, IEA based on NPHP1 (Hsa)

Identifier: DOID:0061277
Synonyms: SLSN1
Parent terms: is a Senior-Loken syndrome
